Compound: WAY-647625
Species: Homo sapiens
Database: Probes & Drugs

Targets (16):
- ALDH1A1 (aldehyde dehydrogenase 1 family member A1): biochemical pActivity 4.55
- AMPC: biochemical pActivity 4.0
- CASP1 (caspase 1): biochemical pActivity 4.7
- CASP7 (caspase 7): biochemical pActivity 4.6
- FFP: biochemical pActivity 4.9
- GAA (alpha glucosidase): biochemical pActivity 4.95
- HPGD (15-hydroxyprostaglandin dehydrogenase): biochemical pActivity 4.9
- HSD17B10 (hydroxysteroid 17-beta dehydrogenase 10): biochemical pActivity 4.4
- KDM4E (lysine demethylase 4E): biochemical pActivity 4.7
- KMT2A (lysine methyltransferase 2A): biochemical pActivity 4.55
- LEF: biochemical pActivity 5.1
- MAPT (microtubule associated protein tau): biochemical pActivity 4.43
- MEN1 (menin 1): biochemical pActivity 4.55
- NPSR1 (neuropeptide S receptor 1): biochemical pActivity 4.9
- POS-1: biochemical pActivity 4.56
- RORC (RAR related orphan receptor C): biochemical pActivity 4.5
